# NONMMUG041411

Organism: Mus musculus
Source: miEAA, NPInter mature

microRNAs (4):
mmu-miR-153-3p, mmu-miR-190a-5p, mmu-miR-367-3p, mmu-miR-758-3p
